skin blood vessel
Mus musculus, Alliance of Genome Resources curated wild-type expression

Identifier: EMAPA:38226
Parent terms: is a blood vessel; part of integumental system
Aspect: anatomical structure

Genes expressed here (3):
- Acvrl1 (activin A receptor, type II-like 1): (TS28, knock-in reporter) PMID:12970115
- Pecam1 (platelet/endothelial cell adhesion molecule 1): (TS27, immunohistochemistry) PMID:37576598; (TS28, immunohistochemistry) PMID:22222602; 1 more
- Kdr (kinase insert domain protein receptor): (TS28, knock-in reporter) PMID:12970115
